# PMC8141032-NIHMS1694738-supplement-Supplementary Table 1.xls-MYC BAF155 BRG1 BRD9-Nearest Ensembl MYC

Organism: Homo sapiens
Source: Enrichr library Rummagene transcription factors
Set type: gene sets mined from supplementary tables of open-access papers
Resource: https://rummagene.com/

Genes (274):
AATF, ACTR3B, ADCK1, ADK, ADSL, AHCY, AK6, ANP32B, AP1S3, ARHGAP45, ARMC10, ATF4, ATIC, ATXN7L3, BCL7C, BICD1, BMP4, BOLA2, BOLA2B, CAND1, CBX3, CBX5, CCDC40, CCDC47, CCDC6,
CCDC85B, CD63, CDC42EP1, CFAP418, CHTF8, CIB1, CIRBP, CNBP, CNST, COX18, CTBP2, DBF4, DDX54, DERPC, DMAC2L, DNAAF2, DNAJC2, DNAJC9, DUS2, DUSP2, DYRK3, E2F3, EEF1A1, EEF1A1P5, EEF1B2,
EIF4A1, EIF4E, EIF4H, EPOP, ERP29, ESRRA, FADS2, FAM174C, FASN, FBXW8, FOSL2, FPGS, FUS, FXN, G6PC3, GALNT7, GAPDH, GCN1, GLUD1, GLUD2, GNL3, GPHN, GUF1, GZF1, HDAC2,
HEMK2, HMGA1, HMGB1, HMGN2, HNRNPDL, HNRNPH3, HSP90AB1, HSP90AB3P, HSPD1, ICE2, IGF1R, IGF2BP1, IGF2BP3, IMMP2L, IMP3, IMPACT, IPO7, IRF2BP2, KLHL21, KMT2D, KREMEN2, L3HYPDH, LARP1, LDHA, LDHB,
LDLR, LRATD2, LZTR1, MAT2A, MBD3, MCIDAS, ME2, MEPCE, METAP1, METTL8, MRPL17, MRPL32, MRPL43, MSL2, MTERF1, MTERF3, MTG1, MTHFD1L, MTHFD2, MTHFS, MXD1, NAGLU, NAT10, NCOA5, NDUFA7,
NME1-NME2, NME2, NME2P1, NOL10, NOL8, NOP16, NOP56, NOP58, NR1D2, NRF1, NUCLEOLIN, NUP62, ODC1, PABPC1, PABPC3, PAFAH1B2, PARP3, PCBP1, PDP2, PDPR, PEX10, PFN1, PIGW, PLK3, POLR3D,
POU2F1, PPIA, PPP2R2A, PRDX4, PRKRA, PRMT3, PSMC4, PSMD9, PTBP1, PTMA, PUS7, RAB35, RACK1, RAD23A, RANBP2, RBM4, RCOR2, REPIN1, RIDA, RMI1, RNPS1, RPA1, RPL10A, RPL12, RPL13,
RPL14, RPL15, RPL18, RPL18A, RPL23, RPL24, RPL36, RPL36A, RPL5, RPL7A, RPL8, RPLP1, RPS11, RPS12, RPS14, RPS15A, RPS16, RPS2, RPS23, RPS24, RPS29, RPS6, RPS8, RPSA, RPSA2,
RRP1, RRP1B, SCD, SECISBP2, SEH1L, SERP1, SIRT1, SLC16A1, SLC20A1, SLC25A13, SLC25A33, SLC33A2, SLC35B2, SLC35F2, SLC38A1, SLC3A2, SLC7A5, SLX1A, SLX1B, SMTN, SMYD2, SMYD5, SNAI1, SNRNP200, SOS1,
SOX12, SQSTM1, SRSF7, STMP1, SUGT1, TAF4B, TFRC, TIMM44, TLCD1, TMA16, TMEM147, TMEM9B, TNRC18, TOMM34, TRA2B, TRIP6, TRMO, TSPAN4, TSR1, TTC19, TYSND1, UBAP2, UBAP2L, UBE2D2, UBE2S,
UCK2, UCKL1, UCP2, UIMC1, ULK3, USO1, USP32, USP6, WDR74, XPOT, XRN2, YARS1, YWHAE, ZBTB1, ZBTB35, ZBTB37, ZBTB7B, ZFP36L2, ZNF276, ZNF598, ZNF607, ZNF706, ZNFX1, ZZZ3

Study: PMC8141032
